GO term: regulation of respiratory gaseous exchange
Species: Rattus norvegicus
Database: Gene Ontology annotations
Description: Any process that modulates the frequency, rate or extent of the process of gaseous exchange between an organism and its environment.
Identifier: GO:0043576
Parent terms: is a regulation of multicellular organismal process
Regulates: regulates respiratory gaseous exchange by respiratory system
Child terms with annotated genes: regulation of respiratory system process (17); negative regulation of respiratory gaseous exchange (1); positive regulation of respiratory gaseous exchange (4)
Aspect: biological process
Evidence codes: IEA electronic annotation; IMP mutant phenotype; ISO sequence orthology

Genes annotated directly (3):
- Ntsr1 (neurotensin receptor 1): involved in, IMP PMID:22211865
- Mecp2 (methyl CpG binding protein 2): involved in, IEA
- Pask (PAS domain containing serine/threonine kinase): involved in, ISO

Genes annotated directly: acts upstream of or within, ISO (6):
- Cc2d1a (coiled-coil and C2 domain containing 1A)
- Glra1 (glycine receptor, alpha 1)
- Grin1 (glutamate ionotropic receptor NMDA type subunit 1)
- Nr4a2 (nuclear receptor subfamily 4, group A, member 2)
- Phox2a (paired-like homeobox 2a)
- Slc5a3 (solute carrier family 5 member 3)

Further genes annotated to more specific terms (18):
Mtg2, Pbx3, Nlgn2, Gls, Mtg1, Fto, Grpr, Nmb, Grp, Gsx2, Tshz3, Tlx3, Adora1, Atp1a2, Nmbr, Phox2b, Nlgn3, Nlgn1
